Organism: Xenopus laevis
Source: Gene Ontology annotations
Aspect: molecular function
Evidence codes: IEA electronic annotation

Genes annotated directly: enables, IEA (7):
fgfr3.S, fgfr4.L, fgfr1.L, fgfr2.S, fgfr4.S, fgfr2.L, fgfr3.L

GO term: fibroblast growth factor receptor activity
Combining with a fibroblast growth factor receptor ligand and transmitting the signal across the plasma membrane to initiate a change in cell activity.
Identifier: GO:0005007
Synonyms: FGF receptor activity; FGF-activated receptor activity; FGFR; fibroblast growth factor-activated receptor activity
Parent terms: is a transmembrane receptor protein tyrosine kinase activity
